Organism: Macaca mulatta
Source: Gene Ontology annotations
Aspect: biological process
Evidence codes: IBA biological aspect of ancestor; IEA electronic annotation

Genes annotated directly (3):
- IL3 (interleukin 3): involved in, IBA; IEA
- CSF2RB (colony stimulating factor 2 receptor subunit beta): involved in, IBA; IEA
- STAT5A (signal transducer and activator of transcription 5A): involved in, IBA; IEA

Genes annotated directly: involved in, IEA (6):
IL5RA FCER1G IL3RA IL13RA2 SYK JAK2

GO term: interleukin-3-mediated signaling pathway
The series of molecular signals initiated by interleukin-3 binding to its receptor on the surface of a target cell, and ending with the regulation of a downstream cellular process, e.g. transcription.
Identifier: GO:0038156
Synonyms: IL-3-mediated signaling pathway; interleukin-3-mediated signalling pathway
Parent terms: is a cytokine-mediated signaling pathway
